Gene signatures from one study
Organism: Homo sapiens
Source: MSigDB 2026.2.Hs, chemical and genetic perturbations

16 genes: AOPEP, B3GAT1, BSN, CDK5R1, CLEC16A, EMC10, FJX1, MIR22HG, MIR29B2, MIR9-2, MIRLET7A3, SLC17A7, SNORA74A, TRAK1, USP7, ZNF445
These are: Genes located outside the microdeletion region in 22q11 which were differentially expressed in the same manner both in hyppocampus and prefrontal cortex. Source: Table 2S. Study organism: Mus musculus.
Set name: STARK_BRAIN_22Q11_DELETION

23 genes: DGCR2, DGCR8, SLC25A1, UFD1, ESS2, COMT, DGCR6, ZDHHC8, SNORA74A, GP1BB, CLDN5, TANGO2, C22orf39, ENHO, TXNRD2, TRMT2A, MRPL40, ARVCF, PRODH, HIRA, FOXN3, RANBP1, RTN4R
These are: Genes down-regulated in hyppocampus of mice carrying a hemizygotic microdeletion in the 22q11.2 region. Source: Table 1S: HPC down. Study organism: Mus musculus.
Set name: STARK_HYPPOCAMPUS_22Q11_DELETION_DN

54 genes: AAK1, AOPEP, AP2A2, ATP13A2, ATP6V0A1, B3GAT1, B4GALT6, BSN, CAMKK2, CDK5R1, CLEC16A, CNNM1, CNTNAP1, CPEB4, CX3CL1, DCLK1, DLG2, EFR3A, EMC10, EPAS1, FBXW11, FJX1, GPD1L, GPR68, GRIN2B, GRK2, HNRNPU, IDS, KBTBD11, MIR22HG, MIR29B2, MIR9-2, MIRLET7A3, MTMR4, NETO1, OLFML2B, PAPOLA, PCNX1, PEAK1, RAB6B, RCC2, RPH3A, SLC17A7, SORT1, SPIN1, ST3GAL2, STXBP1, TFRC, TRAK1, USP7, UVRAG, VAMP2, YWHAG, ZNF445
These are: Genes up-regulated in hyppocampus of mice carrying a hemizygotic microdeletion in the 22q11.2 region. Source: Table 1S: HPC up. Study organism: Mus musculus.
Set name: STARK_HYPPOCAMPUS_22Q11_DELETION_UP

524 genes: ABHD11, ABT1, ACAT2, ACOT13, ACSL1, ACTR10, ADCY8, ADH5, AHSA1, AIMP1, AKR1A1, AKR1B1, ALAD, ALCAM, ALDH3B1, ALDOA, ANK3, AP2M1, ARAP2, ARHGAP15, ARHGAP20, ARHGAP35, ARK2C, ARLN, ARPC5L, ARVCF, ASPH, ATOX1, ATP5F1C, ATP5F1E, ATP5IF1, ATP5ME, ATP5MF, ATP5MG, ATP5PD, ATP5PO, ATP6AP1, ATP6V1D, ATP6V1E1, B4GALT3, B4GAT1, BAZ1B, BCAP29, BCAP31, BCCIP, BCKDHB, BLVRA, BNIP1, BOK, BRWD1, BSCL2, BUD31, C1GALT1C1, C1QBP, C1QTNF4, C22orf39, C9orf72, C9orf85, CACYBP, CARF, CARM1, CBR1, CBX3, CCDC127, CCT2, CCT3, CCT5, CDK5, CEP19, CFDP1, CHCHD1, CHMP4B, CHN2, CISD1, CLDN5, CLNS1A, CNDP2, CNPY2, COA3, COMMD8, COMT, COPRS, COPS3, COPS6, COQ4, CORO7, COX14, COX5B, COX7A2, COX7C, CPSF3, CREB3, CRYZL1, CWF19L1, CYB561A3, CYC1, CYCS, CYSTM1, CZIB, DAP3, DCAF11, DCTN6, DDRGK1, DDX56, DEK, DENND5B, DENR, DGCR2, DGCR6, DGCR8, DIPK1B, DMAC1, DNAJC15, DPM2, DTNBP1, DYNLL1, DYNLRB1, EEIG1, EIF1, EIF2B4, EIF2S1, EIF3F, EIF3H, EIF3K, EIF3L, EIF4E, EIF4G2, EIF6, ELMO1, ELOB, ELOC, ELOF1, ELP5, EMC2, EMP2, ENOPH1, EPM2AIP1, ERI3, ESS2, EVI2A, FABP3, FAM162A, FDPS, FH, FIG4, FKBP2, FKBP3, FMC1, FN3K, FNDC4, FNTA, GABRD, GCSH, GDAP1, GDE1, GET3, GINS4, GLG1, GLS2, GNG13, GOLGA2, GP1BB, GPATCH8, GPI, GPR83, GSKIP, GTF3A, GUCY1A2, GUK1, H2AZ1, HAGH, HAGHL, HAPLN4, HCFC1R1, HIBADH, HIBCH, HIGD2A, HIRA, HMOX2, HPF1, HS3ST4, HSD17B7, HSPA4L, HSPBP1, HSPE1, IDH1, IDH3A, IDH3G, IFNGR2, IFTAP, IGFLR1, IMMP1L, IMPACT, INCENP, INIP, IPO9, IST1, JKAMP, KANTR, KDM1A, KPNA1, KPNA2, KRTCAP2, KXD1, LAMTOR1, LAMTOR2, LCN2, LEPROTL1, LGI2, LRPAP1, LRRC4C, LYSMD4, MAPK10, MBLAC2, MCTS1, MDH2, MEA1, MED28, METTL26, METTL8, MGST3, MICOS10, MICOS13, MIS18A, MKKS, MLLT11, MLLT6, MPC2, MPI, MPPED2, MRPL11, MRPL15, MRPL17, MRPL28, MRPL3, MRPL40, MRPL41, MRPL42, MRPL51, MRPL55, MRPL57, MRPS11, MRPS12, MRPS17, MRPS18A, MRPS22, MRPS23, MRPS28, MTHFD2L, MTLN, MVD, MYL4, MZT2B, NAA38, NACA, NAGK, NARS1, NAXE, NDUFA11, NDUFA12, NDUFA2, NDUFA7, NDUFA8, NDUFA9, NDUFAF3, NDUFB10, NDUFB11, NDUFB2, NDUFB4, NDUFS3, NDUFS4, NDUFS6, NDUFS7, NDUFS8, NDUFV2, NENF, NFIX, NFU1, NIFK, NIPA1, NIPSNAP1, NME1, NME2, NMT2, NONO, NOP10, NPRL2, NR1H2, NSD2, NSG2, NTAN1, NUDC, NUDT19, NUDT21, NUP88, OAT, OCIAD2, OGFOD3, OGFRL1, OMG, ORC5, OSBPL1A, PAK1, PCDH11X, PCM1, PCSK4, PDCD5, PDCD6, PDE6D, PDGFA, PDHB, PDXDC1, PET100, PFDN2, PFDN5, PFDN6, PGRMC2, PHC2, PHIP, PIP4P1, PKIB, PLCB4, PLEKHO1, POLR1C, POLR1D, POLR2J, POMP, POP7, PPIL3, PPM1L, PPP1CA, PPP1R9A, PPP2R5C, PPT1, PRDX1, PRDX2, PRDX3, PRELID1, PRODH, PRPS2, PRXL2B, PSMA2, PSMA5, PSMB3, PSMB4, PSMB6, PSMC1, PSMC3, PSMC4, PSMD14, PSMG2, PURA, RAB26, RAB4B, RAB5IF, RABL6, RAD23A, RAD23B, RAF1, RANBP1, RARS1, RESP18, RGS20, RHEB, RIT1, RMND5B, RNF34, ROMO1, RPL15, RPL18, RPL26, RPL34, RPL36A, RPL4, RPL5, RPL8, RPS17, RRP7A, RTN4R, RTRAF, RUNDC3A, S100A6, SAC3D1, SAMD5, SAP18, SAR1B, SARS1, SBDS, SCAND1, SCG5, SCN2B, SCNM1, SDHAF3, SDHAF4, SEC11C, SEC22B, SEC61B, SEC62, SEC63, SEMA3A, SERF2, SGTB, SIK3, SIRT2, SLC25A1, SLC25A20, SLC25A39, SLC25A46, SLC25A5, SLC27A4, SLIRP, SLITRK4, SMARCB1, SMIM26, SMIM29, SMIM48, SMIM7, SMU1, SMYD2, SNAPC2, SNHG10, SNORA74A, SNRNP27, SNRPC, SNRPD2, SNX16, SNX32, SNX7, SPSB3, SRA1, SRP9, SRR, SS18L2, SSR4, ST13, STAU1, STIP1, STMN2, STMN3, STRBP, STXBP5L, SUMO1, TANGO2, TCEAL8, TCEAL9, TCP1, TESK1, THOC7, TIMCC, TIMM17A, TIMM23, TIMM8B, TLE4, TLN1, TM7SF2, TMA7, TMEFF2, TMEM126A, TMEM147, TMEM165, TMEM208, TMEM256, TMEM42, TMEM44, TMEM59L, TMSB10, TMX2, TOMM20, TOMM34, TOMM40L, TPD52, TPD52L1, TPI1, TRA2B, TRAPPC2L, TRBC2, TRIM17, TRIM59, TRIR, TRMT10B, TRMT112, TRMT2A, TSHZ3, TSPAN31, TST, TTC33, TTLL7, TUBG1, TXN, TXNDC17, TXNL4B, TXNRD2, UBAC1, UBL4A, UFC1, UFD1, UFSP2, UGP2, UQCC2, UQCC5, UQCR10, UQCR11, UQCRC2, UQCRFS1, USP1, USP34, USP39, VDAC2, VDAC3, VPS13A, VPS35, VPS4A, WDR17, WDR45, WDR82, WTAP, YAF2, ZDHHC16, ZDHHC8, ZFTRAF1, ZNF121, ZNF511, ZNHIT1, ZSWIM7
These are: Genes down-regulated in prefrontal cortex (PFC) of mice carrying a hemizygotic microdeletion in the 22q11.2 region. Source: Table 1S: PFC down. Study organism: Mus musculus.
Set name: STARK_PREFRONTAL_CORTEX_22Q11_DELETION_DN

206 genes: UBTF, EHD3, MIR154, CREG2, RIMBP2, MTDH, CHD9, MAP3K2, MACROH2A1, NFIC, PLXNC1, TMOD2, SMARCA2, NFIX, MIA3, SOBP, TRIM2, DGKD, AJM1, PTPRJ, SPOCK2, TTYH3, MIR29B2, MIR22HG, PGM2L1, SRSF11, RICTOR, SRC, LENG8, EPS15, EMC10, SMG7, LRRC7, PFKP, SPRED1, CPLX2, PCDH19, ATN1, MARCKS, SLC17A7, CYFIP2, OLFM1, SKI, USP7, SP3, EID1, RAB11A, SRRM1, UBQLN2, PTPRK, CLEC16A, SMARCC2, ACVR1C, ASAP1, MYH9, ATP1A3, POM121, DNAJC27, PRKCG, AFTPH, SLC1A3, CPNE6, CDK5R1, TNRC18, AUTS2, TIAL1, GRIA1, SETD7, AOPEP, PIK3R1, TNFRSF19, FTX, ACTN1, SAMD12, ACIN1, TRAK1, CHKA, LSM11, ENDOD1, SP4, KLHL24, NTM, FNDC3A, PAQR8, BRD1, PYGM, LINGO1, ZBTB16, CNR1, MAPRE2, PPP1R1B, R3HDM1, SLC8A1, LPIN2, DOT1L, DLGAP2, CDC40, CBLL1, OPCML, SLC6A1, MINK1, RHOU, TIMP2, FBXO41, WNK1, PRKAB2, ROCK1, ARK2C, DNM2, CSNK1A1, MALAT1, ATP8A1, GRK3, NRXN3, FOXP1, ZNF445, TRIM8, FAR1, RPL22, BPNT2, TTC14, IGF1R, MIR138-2, SEMA6B, NR2C2, CHD4, NACC2, KIF5C, BSN, CEP70, PLPPR5, SAFB2, ZEB2, FJX1, CD99L2, SPACA6, MIR9-2, PPP2R2C, SMARCA5, ARGLU1, SPTBN1, TCAF1, STX5, TEF, CCNI, KIAA0513, ANKRD11, PTK2B, GSK3B, TTC7B, NUMBL, DAB2IP, SLC25A23, EIF3C, OR51E2, SYN2, OGT, PRRC2B, BLTP2, CPEB2, SNTB2, SLC4A4, MEG3, NCDN, RBM39, MIR9-3HG, CYRIA, ATP2B1, NCS1, ZNF804A, MIRLET7A3, BIN1, CYGB, DLG4, ZC3H11A, EGLN1, GNA13, GNAI1, STK4, CNNM1, GPRIN1, DDX46, MEGF9, SHOC2, ILDR2, PBX1, KLF9, MIR9-2HG, PPP2R5E, UBR2, TNPO2, LPGAT1, MYCBP2, B3GAT1, RBM25, TCF4, NECTIN1, NPTXR, RSF1, SNX18, LIN7A, SLC1A2, GPRIN3, TMEM178B, CAMK2A, RALGAPA1
These are: Genes up-regulated in prefrontal cortex (PFC) of mice carrying a hemizygotic microdeletion in the 22q11.2 region. Source: Table 1S: PFC up. Study organism: Mus musculus.
Set name: STARK_PREFRONTAL_CORTEX_22Q11_DELETION_UP

Publication: Stark KL et al., PMID 18469815
Datasets: GSE10784
Abstract: Individuals with 22q11.2 microdeletions show behavioral and cognitive deficits and are at high risk of developing schizophrenia. We analyzed an engineered mouse strain carrying a chromosomal deficiency spanning a segment syntenic to the human 22q11.2 locus. We uncovered a previously unknown alteration in the biogenesis of microRNAs (miRNAs) and identified a subset of brain miRNAs affected by the microdeletion. We provide evidence that the abnormal miRNA biogenesis emerges because of haploinsufficiency of the Dgcr8 gene, which encodes an RNA-binding moiety of the 'microprocessor' complex and contributes to the behavioral and neuronal deficits associated with the 22q11.2 microdeletion.
